GO term: Purkinje myocyte development
Species: Homo sapiens
Database: Gene Ontology annotations
Description: The process whose specific outcome is the progression of a Purkinje myocyte over time, from its formation to the mature structure. The Purkinje myocyte (also known as cardiac Purkinje fiber) is part of the cardiac conduction system that receives signals from the bundle of His and innervates the ventricular cardiac muscle.
Identifier: GO:0003165
Synonyms: cardiac Purkinje fiber development
Parent terms: is a ventricular cardiac muscle tissue development; part of His-Purkinje system development
Aspect: biological process
Evidence codes: IEA electronic annotation; IMP mutant phenotype; ISS sequence or structural similarity

Genes annotated directly (2):
- DSG2 (desmoglein 2): involved in, IMP PMID:16505173
- IRX3 (iroquois homeobox 3): involved in, ISS; IEA
